FOXM1 25889361 CHIPSEQ OE33ANDU2OS HUMAN
Homo sapiens, ChEA3, literature ChIP-seq library

Content: genes bound by the factor in one published ChIP-seq study

Putative targets (876):
WBP1, LBR, TACO1, DPY19L4, PHF1, FPGS, MRPL24, MAD2L1BP, ZNF503, CARS1, POR, EIF4B, PTTG1, SNORD60, DYNLL2, TESK2, ISOC2, PTGR3, NOC3L, KIF14, WDR74, TMED5, PGM2L1, MCM5, ATXN7L1,
CDK19, TCIRG1, LGALS1, PABPC1L, CSTF1, MSH5, PTGES3, HACL2, DPP9, CIT, ATAD2, STAT1, ARL6IP6, HSD17B12, TECPR1, RNFT2, GTPBP2, KIF5B, NEAT1, PABIR2, RPN2, RANGAP1, CDK2AP2, GIN1, PBK,
WDR11, NUP160, CCNB2, CENPB, FBXO24, YAP1, GLRX5, DTL, LSM14B, NVL, ATP5MF, PAN3, SNORD46, MEPCE, ESPL1, PPM1B, NCAPD2, DCP1A, DAGLB, COBLL1, PPIG, NAGK, KGD4, UBE2C, PARN,
GINS1, CSTF2T, AGFG2, FUT2BP, GATA2, TTK, PTCD1, SAPCD1, NAV2, POLD4, ZNF230, ARF6, SRSF3, NET1, PCNT, MIR663B, CDCA3, SRRT, DBF4, MDM4, MTFR2, HEXIM1, PPP1R7, DYNLL1, TBL1XR1,
SLFN5, HNRNPA0, CTNNB1, CEP192, POC5, CKAP2, LINC00921, PPP6R3, KIF20B, RPS8, PCBP1, PMEPA1, RNF38, AP5S1, CDKN2C, ZNRD2, SNORD55, FAM53C, DNA2, TMEM245, CLCN3, H3-3A, BUB1B, ANLN, STIL,
SYVN1, H3C3, BLOC1S1, CENPU, SOX12, MARK2, ZNF367, PLPP2, RDH5, DUS3L, SAPCD2, CAT, GMNN, MRPS18B, IQGAP3, XRCC6, ECT2, HSP90B1, THAP8, MIR301B, NOP58, XPC, MVD, SMAD3, BIRC5,
PAX6, AKIRIN2, SERTAD1, ZNF143, PGAP2, NLE1, IFT52, H3P6, WEE1, EIF1AD, VCPIP1, PSMA2, TPX2, NDUFS8, GRB7, HOXB6, SLX9, RHOD, CNOT1, NUP35, TTC9C, SNX5, THBD, NRAS, FAR1,
MPLKIP, GORASP2, GGPS1, COG4, TP53I13, HMMR, FBXO5, INTS4, LIPG, ZNF281, ZNHIT3, NFE2L2, NUMA1, PCGF2, HSPE1, ZFPL1, SHARPIN, LIN9, MIR1908, ENO4, GPHN, CDCA4, TMX2, SMIM14, HDGF,
SPAG5, IK, RAB8A, RGS3, SLX4IP, LRCH4, TKFC, NUDCD2, PRPF40A, SLC25A25, ENC1, CDKN2D, H3C1, STX16, NUDT6, BMAL1, DDX39A, NCAPD3, CENPC, DHX8, AIMP2, RBM15, ABHD11, TSPAN13, TAGLN2,
CDC25B, EHF, CEP83, SH3BP5L, TNK2, NUP98, RBBP5, GBA1, IMMP2L, LRR1, ELOC, HSD17B11, SACK1D, PPP1R10, CCDC77, CNIH4, FOXN2, PIH1D1, SARS1, PI4K2A, RBM23, HAGH, NXT1, RNF26, RHNO1,
MITD1, RACGAP1, AGR2, CCNA2, USP19, SIRT3, MPST, ASPM, CDK1, TTF2, KBTBD2, IPO4, ANAPC5, KIAA1143, CRYM, IPO9, NAIF1, EIF2AK3, ANKRD30BL, MZT1, BUB1, SCAMP1, TCERG1, PPP5D1P, CKAP5,
LSR, CLDN12, PSRC1, TMEM91, ATF7IP, PAK4, PUM3, HSPD1, CMC2, PDCL, SUPT5H, HNRNPUL1, CALM3, PYM1, BCL9, TRAF7, PTBP1, H2AZ2, RFC3, TK1, ZBTB5, KPNB1, GRK6, MIR3912, NUDT2,
HBP1, BRIP1, PSMD13, HARBI1, CFLAR, TMEM167A, PPP1R37, IER5, COPZ1, ARHGAP19, ATR, SOCS7, ZFAND3, BSCL2, MIR4651, NUF2, OSMR, TMEM60, EEF1AKMT2, RRM2, TUBB4B, CCNT1, CEP20, LRRC14, GSK3A,
RND1, FAHD1, SLC25A40, HIF1AN, EIF5B, KLF6, NUCKS1, RASSF1, H3C2, SNHG10, ETV4, COPS6, MED29, MRPL30, BCKDHA, DCAF16, TBCCD1, AURKB, PPP1R35, ZSCAN25, H3C8, ICA1L, INCENP, LRP4-AS1, ARHGEF39,
CLP1, ACTA2, MIR3652, PIP4K2B, TDP2, HDLBP, PPIL3, KIF20A, PMVK, GAR1, CDCA8, LOH12CR2, SETD5, CCDC85C, PANK1, TRIP6, PCYT1A, MAD2L1, ASF1B, KNSTRN, HNRNPA1, H2AC11, DCP2, CEP63, H2AX,
SCLT1, PEDS1, RNF34, UBE2T, RPL10, PRKCI, IFT140, PIF1, FOXQ1, PRR11, GSTT1, CCNG2, RNF4, POLG, GGNBP2, STARD13, SGO2, TAF8, CD58, NIF3L1, ATL2, MIS18BP1, OSBP, INTS1, MTF2,
CUZD1, VANGL1, EZH2, ACTL6A, CEP70, SAC3D1, FAM24B, DARS2, MATCAP2, PIM1, BTD, SEPSECS, BRAT1, CENPN, HM13-AS1, ARID4B, DKC1, VPS26B, PTGES2, CKS2, HACL1, FAM76B, USP15, SOX4, DUSP6,
PDK2, NABP1, CCDC18, HNRNPA1P10, PLK4, CDCA5, CENPO, PCF11, CEP76, E2F8, NCAPH, NFYB, RPL35A, DESI1, H2BC11, SRC, NPM1, NIPBL, PDZD11, PIGT, NUCLEOLIN, ACOT13, LSM5, RHEBL1, EXPH5,
GDI2, DEPDC1, ETV5, TROAP, TRIM59, ACACA, SNIP1, WARS2, DPH5, ZNF764, FLOT1, IPO11, RGS5, SKA2, TXNIP, MYH7B, ZCWPW1, KIF18B, ARL4A, ANP32E, EXOC6, KIAA0586, AAR2, FAM111A, XRCC4,
USP5, SS18, KRT19, FZR1, PEX1, HSCB, MIR3655, ORMDL2, ZDHHC5, CENPF, RECQL4, GEM, NABP2, CHAMP1, PRPSAP1, NAA20, LMNA, COPS7A, WDR37, GTSE1, DTYMK, SUPT3H, HNRNPA2B1, MIR5087, POLR3B,
ANAPC13, DNAJC9, PAIP2, HJURP, CDKN3, DEPDC5, TYW2, PIM3, CKS1B, RTKN2, ZCCHC8, ZNF696, PLGRKT, ZNF785, SGK3, HMGA2, BCAP29, WDR62, COQ7, STK4, HOTAIR, PPP2R5C, PARPBP, HMGB2, KDM5A,
HASPIN, MRPS5, MRPL51, BCL6, LRTOMT, HSPB6, MAEA, H2AC21, RCCD1, PIP4P1, PSMG2, FOS, TULP3, PHTF2, PCNA, PAF1, SCNM1, TXNDC9, EMC9, TACC3, RBM48, UBE2S, RNU4ATAC, MON1B, THAP9,
KIF23, FOXA2, NOP56, H2BC21, EXOSC6, SHC1, RNF44, MARF1, IP6K2, HYLS1, SFPQ, SLIT1, DKK1, NDE1, BRMS1, SNAI3, JPT1, PCIF1, POLR3H, SRSF6, CDC25A, MIR3191, MIDEAS, RAD21, CAND1,
MAF1, EPS8, CENPL, PKM, GTF3C5, HP1BP3, CDCA2, ZNF518A, EIF1, PXMP4, CKAP2L, PLK1, CYB5B, FAM133DP, CCNF, ZBTB45, INTS12, KIF11, NFIA, STK17B, RRBP1, KIF24, CYCS, MXD3, CHEK2,
TMEM120A, RAD21L1, MIR3124, CBX5, FAM110A, PSMC4, IFT80, DYRK1A, COX8A, PABIR3, TBC1D22A, GOT1, UBALD2, COX19, MALAT1, BIRC2, SLC25A45, INTS7, CDC20, SNRPD3, RBM39, PSMG3, TRIB1, MKI67, DRC9,
TM9SF4, GSS, MTMR14, LYSMD1, NPEPL1, FNBP4, PASK, BORCS5, LRRC8B, DUSP14, VPS51, DNMT3B, TAF5, REEP4, PYCR3, MRPL32, KIF18A, NEK2, SF3B3, AGAP11, DLGAP5, AASDH, MIR484, SPRY4, CEP55,
AFG2A, AURKA, RELA, MKKS, ILF2, TMEM41A, LIAS, MIR1292, ZKSCAN5, RELT, KIFC1, ZMAT2, NCOA5, RCN1, UBE2V1, SMC4, CBX3, MDC1, E2F7, IMMP1L, TIPE1, TOPBP1, TMEM71, SF1, TIGD5,
NDUFA2, H2BC5, CEP295, MOB4, SKA3, DR1, ODF2, ERI2, ELP4, PLEKHA1, TOP2A, MGAT5B, TIMM9, CCNB1, DCAF7, TICRR, UQCC1, BTBD10, ZNF689, DSTN, TFAP2A, DYNLRB1, TMPO, UCP2, HSPA13,
RTEL1, HNRNPUL2, CENPE, AMBRA1, FERMT1, ING3, RBBP8NL, GTSE1-DT, CCDC34, NR1H2, RDM1, E2F3, ATAD5, FAM133B, PHF19, NF2, PMS2, FADD, TSEN15, GSK3B, VKORC1, PFDN4, CALM2, SUN2, ASXL1,
CNOT3, SPATA2, S100A2, KIF2C, FRAT1, H2BC4, BLM, TOR1AIP1, DNAJB11, LIG3, SGO1, KPNA2, BABAM1, FZD1, EXOSC5, TOMM40, TLNRD1, MED19, H1-10, ARL6IP1, SUCO, SARNP, SMAGP, HOXA11, BUB3,
METTL15, ESRP1, HNRNPD, SFR1, CLINT1, LRP4, LENG1, DEPDC1B, LMNB1, PTRHD1, INTS5, LSM3, PIK3R3, OIP5, CLASP1, GARS1, MATR3, TRIM8, TGIF2, NUP153, ALKBH2, AFMID, NUSAP1, NCAPG, RPL9,
TEFM, IGF2BP3, ARPC1B, POLR1G, SCAF11, JADE2, FKBP2, BORA, STK35, CENPA, GUCD1, LINC00601, MRPL57, MIR3610, QRICH1, KIF15, MDM2, GULP1, GNB2, MAGI1, TAF4, HNRNPF, ILF3, MAFB, ATG13,
BANF1, PIMREG, KMT5A, COQ5, SETD6, GHITM, NEURL1B, RHEB, EHD1, ZNF688, DDX50, CUL3, ID1, TNFRSF6B, H4C3, DBP, MSL2, CTNND1, USP13, SEPHS1, SMC3, SLC52A3, USP1, SAMD10, NNT,
B9D2, TUBA1B, KRR1, TMEM129, DCLRE1C, ZNF335, TAF15, GAS2L3, CFAP43, UBXN11, KATNB1, IST1, PRC1, DZIP3, FOXM1, NAPEPLD, COPS4, STAT3, COPS7B, CIP2A, TST, CDKN1B, F11R, TGIF1, TMBIM6,
ZNF789, LIPT2, FTH1, GSTCD, KCTD9, APOLD1, PPP1R13L, ABCD3, JARID2, UHRF1, IKZF2, PGP, DDB1, KIF4A, CAV1, SEMA4C, TADA2A, HMGB3, GPSM2, CDC25C, CEP57, BRD8, TUBA1C, HNRNPL, ATXN2L,
LINC00273
